# Werdnig-Hoffmann disease

Organism: Xenopus laevis
Source: Alliance of Genome Resources disease annotations
Evidence codes: IEA electronic annotation

A childhood spinal muscular atrophy that is a severe form and is characterized by muscle weakness onset from birth to six months of age, the inability to sit unassisted and that has material basis in a mutation or deletion in the telomeric copy of the SMN gene, known as SMN1, on chromosome 5q13.

Associated genes (2):
- smn1.S (survival of motor neuron 1 S homeolog): implicated via orthology, IEA based on SMN1 (Hsa)
- smn1.L (survival of motor neuron 1 L homeolog): implicated via orthology, IEA based on SMN1 (Hsa)

Identifier: DOID:13137
Synonyms: acute spinal muscular atrophy; hereditary motor neuropathy proximal type I; HMN (hereditary motor neuropathy) proximal type I; infantile muscular atrophy; infantile spinal muscular atrophy; progressive muscular atrophy of infancy
Parent terms: is a childhood spinal muscular atrophy
